Set: Natural Killer Cell Intestine Mouse
Species: Mus musculus
Database: Enrichr library CellMarker 2024
Set type: marker genes of a cell type
Resource: http://bio-bigdata.hrbmu.edu.cn/CellMarker/

Genes (10):
- Irf8 (interferon regulatory factor 8)
- Ncr1 (natural cytotoxicity triggering receptor 1)
- Gzmm (granzyme M (lymphocyte met-ase 1))
- Prf1 (perforin 1 (pore forming protein))
- Nkg7 (natural killer cell group 7 sequence)
- Fcer1g (Fc receptor, IgE, high affinity I, gamma polypeptide)
- Gzma (granzyme A)
- Tyrobp (TYRO protein tyrosine kinase binding protein)
- Gzmb (granzyme B)
- Il2rb (interleukin 2 receptor, beta chain)
